# myosin II binding

Organism: Sus scrofa
Source: Gene Ontology annotations
Aspect: molecular function
Evidence codes: IBA biological aspect of ancestor; IEA electronic annotation

Binding to a class II myosin, any member of the class of 'conventional' double-headed myosins that includes muscle myosin.

Genes annotated directly (6):
- SHROOM4 (shroom family member 4): enables, IEA
- STXBP5L (syntaxin binding protein 5L): enables, IBA
- SHROOM1 (shroom family member 1): enables, IEA
- STXBP5 (syntaxin binding protein 5): enables, IBA
- GCSAM (germinal center associated signaling and motility): enables, IEA
- LLGL2 (LLGL scribble cell polarity complex component 2): enables, IBA

Further genes annotated to more specific terms (1):
- LIMCH1 (LIM and calponin homology domains 1)

Identifier: GO:0045159
Parent terms: is a myosin binding
Child terms with annotated genes: myosin II heavy chain binding (1)
